membrane insertase activity
Danio rerio, Gene Ontology annotations

Binds transmembrane domain-containing proteins and mediates their integration into a membrane.

Identifier: GO:0032977
Parent terms: is a protein carrier activity
Aspect: molecular function
Evidence codes: IBA biological aspect of ancestor; IEA electronic annotation; ISS sequence or structural similarity

Genes annotated directly (4):
- emc4 (ER membrane protein complex subunit 4): contributes to, ISS
- emc7b (ER membrane protein complex subunit 7b): contributes to, ISS
- oxa1l (OXA1L mitochondrial inner membrane protein): enables, IEA; IBA
- cox18 (cytochrome c oxidase assembly factor COX18): enables, IEA; IBA

Genes annotated directly: contributes to, ISS; IBA (5):
- emc10 (ER membrane protein complex subunit 10)
- emc2 (ER membrane protein complex subunit 2)
- emc3 (ER membrane protein complex subunit 3)
- emc6 (ER membrane protein complex subunit 6)
- mmgt1 (membrane magnesium transporter 1)
